# NFATC2 (nuclear factor of activated T cells 2)

Organism: Homo sapiens
Source: ChEA3 tissue library, all tissues
Content: genes co-expressed with the factor in samples of this tissue

Co-expressed genes (300):
IKZF1, PRKCH, USP20, CYLD, NLRC5, AKNA, WIPF1, ETS1, RUNX3, ITGAL, DOCK8, CCDC88C, PTPRC, TMC8, STK4, RASAL3, CARD11, TRAF3IP3, MBNL1, GVINP1, IKZF3, KIR3DL1, BTN3A1, TRBV7-6, CYTH1,
CD247, DENND1C, RASSF5, APBB1IP, TMC6, ARHGEF1, AKAP13, FNBP1, JAK3, ARHGAP45, TBC1D10C, IQGAP1, IL7R, ZAP70, TIGIT, FYB1, NLRC3, ACAP1, ITK, IL16, ARHGAP30, CD6, ADCY7, HCLS1, HLA-E,
GIMAP5, PIK3CD, CD37, CD3E, RNF213, SP110, CORO1A, SUN2, DOCK10, DOCK2, SLFN5, STAT5B, CTB-133G6.1, CYTIP, KIR2DS4, CCDC69, THEMIS, ATM, RASA3, PSD4, SP100, CD7, RAC2, NCKAP1L, MAP4K1,
PCED1B, RHOH, STAT6, LCP1, BTN3A3, LCP2, ARHGEF3, CARMIL2, TRIM22, ARHGAP25, SP140, CDC42SE1, KLF2, P2RY10, NFATC1, AC013264.1, FCMR, RASGRP2, DGKA, SEMA4D, RIPOR2, IL2RB, DENND2D, EVL, TAGAP,
DEF6, MYO1G, ARAP2, CCDC88B, ADGRE5, CD28, PIK3IP1, IFI16, IL10RA, LIMD2, P2RY8, INPP5D, CD48, GPSM3, PLCB2, B2M, ATP2A3, TRANK1, CSK, FMNL1, UBASH3A, CD53, REL, SIPA1, RBL2,
CD5, ARHGAP9, IL2RG, SELPLG, ELF1, KLF13, PACS1, SSH2, SLC12A6, FLI1, TCF7, SIGIRR, CLEC2D, CARD8, SEPTIN1, TAP1, MLLT6, SASH3, HLA-A, ARHGAP4, ANKRD44, GZMM, PTPRCAP, PTPN6, DOCK11,
PIK3CG, JAK1, RNF166, HLA-B, CYFIP2, WAS, MGAT4A, PBXIP1, ATXN7, NBEAL2, TXNIP, UBA7, LNPEP, TC2N, TRAPPC10, LY75, GRK2, NFKB1, GIMAP4, C11orf21, PRF1, FAM53B, RHOG, STK10, CD226,
BTG1, TRBC2, GBP2, MOB3A, ARHGDIB, TRAF5, STK17B, GRK6, FGD3, IPCEF1, SYNE3, KDM2A, TMPRSS9, LYST, CCND3, PYHIN1, CXCR5, RP11-330H6.5, PSTPIP1, CDR2, SPN, RIN3, CXCR3, RCSD1, IRF1,
PSME1, SMAP2, CYTH4, CASP8, GRAP2, TRAT1, IL4R, ARHGEF6, RHOF, RINL, LAT, RASGRP1, RP11-382H24.2, AOAH, OGT, ICAM3, LAPTM5, IL23R, TRAV24, PARP8, TRAV1-2, SMG1, NGDN, LSP1, EMB,
PTGER4, APOL6, LRRFIP1, UNC13D, FAM78A, PTK2B, MAP3K3, FGD2, TEP1, CERKL, ICAM2, ITPKB, RP11-686D22.10, IL12RB1, RNF125, RP11-294C11.5, HECA, CFLAR, BCL2, TNFRSF14, CDC42SE2, LRCH4, RP11-1094M14.8, GIMAP6, NLRP1,
PTPN22, NHSL2, GMFG, AC125232.1, PRKCB, SYNRG, ISG20, ARHGAP27, SLAMF6, ERN1, PTPN18, TGFB1, S1PR4, SORL1, DNAH1, XAF1, CASP4, RGS14, CTD-2207O23.3, STAT3, RASA2, SLA, IL17RA, RBM33, RESF1,
CRACR2A, LDHAP2, RAP1A, FYN, RASSF3, TRAC, MAX, SPOCK2, STK38, IQGAP2, PPP1R16B, CIITA, SKAP1, EVI2B, GSTK1, JUNB, TNFAIP8, CELF2, PLEKHA2, ABCA7, PARVG, PARP14, KIAA0040, TRBV7-8, SNX20
